Animal Viral Hepatitis
Rattus norvegicus, Rat Genome Database disease ontology annotations

INFLAMMATION of the LIVER in animals due to viral infection.

Identifier: DOID:9007899
Parent terms: is a viral hepatitis; is a Animal Hepatitis
Evidence codes: ISO sequence orthology

Genes annotated directly (2):
- Cd40 (CD40 molecule): severity, ISO PMID:21360722
- Rnasel (ribonuclease L): ISO PMID:27025250 | disease progression, ISO PMID:28003490
